ARMC8 (Homo sapiens): relations recorded in curated interaction databases

ARMC8 interacts with ACSM3 (BioGRID) [PMID 33961781]; ACTR3 (BioGRID) [PMID 29911972]; ADAMTS1 (BioGRID) [PMID 33961781]; ADCYAP1 (IntAct/BioGRID) [PMID 28514442]; AFG3L2 (BioGRID) [PMID 29911972]; AGMAT (BioGRID) [PMID 33961781]; ALDH3A2 (BioGRID) [PMID 29911972]; ANGPTL4 (IntAct/BioGRID) [PMID 28514442, 33961781]; ANXA13 (BioGRID) [PMID 33961781]; ANXA5 (BioGRID) [PMID 29911972]; ARHGAP22 (IntAct/BioGRID) [PMID 28514442]; ATP1B3 (BioGRID) [PMID 29911972]; ATP2A2 (BioGRID) [PMID 29911972]; ATP5PB (BioGRID) [PMID 29911972]; BAIAP2 (BioGRID) [PMID 33961781]; BCAP31 (BioGRID) [PMID 29911972]; BCKDK (BioGRID) [PMID 33961781]; BMP1 (IntAct/BioGRID) [PMID 28514442, 33961781]; BSG (BioGRID) [PMID 29911972]; C1QBP (BioGRID) [PMID 29911972]; C1QTNF1 (BioGRID) [PMID 33961781]; C1orf35 (BioGRID) [PMID 33961781]; CANX (BioGRID) [PMID 29911972]; CBFA2T3 (BioGRID) [PMID 33961781]; CBL (BioGRID) [PMID 36470425].
ARMC8 interacts with CCDC106 (BioGRID) [PMID 33961781]; CCDC120 (IntAct/BioGRID) [PMID 28514442, 33961781]; CDK1 (BioGRID) [PMID 29911972]; CDK5RAP1 (IntAct/BioGRID) [PMID 28514442, 33961781]; CHM (IntAct) [PMID 19615732]; CHRDL2 (BioGRID) [PMID 33961781]; CIB3 (IntAct/BioGRID) [PMID 32296183]; CKAP4 (BioGRID) [PMID 29911972]; CKB (BioGRID) [PMID 29911972]; COQ4 (BioGRID) [PMID 33961781]; CORO2A (BioGRID) [PMID 33961781]; CRIPTO (IntAct/BioGRID) [PMID 26186194, 28514442, 33961781]; CST8 (BioGRID) [PMID 33961781]; CT45A5 (BioGRID) [PMID 33961781]; CTNNA1 (IntAct/BioGRID) [PMID 18215130, 30482882]; CTNNB1 (BioGRID) [PMID 18215130]; CUL3 (IntAct/BioGRID) [PMID 21145461]; CUTA (IntAct/BioGRID) [PMID 28514442, 33961781]; DAP3 (BioGRID) [PMID 29911972]; DCTN4 (BioGRID) [PMID 29911972]; DDX21 (BioGRID) [PMID 33961781]; DDX5 (IntAct/BioGRID) [PMID 27173435]; DDX50 (BioGRID) [PMID 29911972, 33961781]; DEFB110 (BioGRID) [PMID 33961781]; DEK (BioGRID) [PMID 29911972].
ARMC8 interacts with DHCR24 (BioGRID) [PMID 29911972]; DIABLO (BioGRID) [PMID 33961781]; DVL2 (BioGRID) [PMID 36398662]; EBI3 (BioGRID) [PMID 33961781]; EFHC2 (IntAct/BioGRID) [PMID 27173435]; EGFR (IntAct/BioGRID) [PMID 23956138, 24189400]; EGLN3 (BioGRID) [PMID 26972000]; EMILIN3 (BioGRID) [PMID 33961781]; EPPK1 (BioGRID) [PMID 29911972]; ESR1 (IntAct/BioGRID) [PMID 31527615]; EZH2 (BioGRID) [PMID 27634302]; FAM83B (BioGRID) [PMID 33961781]; GCG (BioGRID) [PMID 33961781]; GCH1 (IntAct/BioGRID) [PMID 30833792]; GDF15 (BioGRID) [PMID 33961781]; GDNF (IntAct/BioGRID) [PMID 26186194, 28514442, 33961781]; GID4 (IntAct/BioGRID) [PMID 27173435, 29911972, 31285494, 33961781, 34647674]; GID8 (IntAct/BioGRID) [PMID 27173435, 29911972, 32296183, 33961781, 34647674, 36621627]; GLIPR1L2 (BioGRID) [PMID 26186194]; GNLY (BioGRID) [PMID 33961781]; GPS2 (IntAct/BioGRID) [PMID 26186194, 28514442, 33961781]; GRAMD1A (BioGRID) [PMID 29911972]; GSPT1 (BioGRID) [PMID 35271311]; GYS1 (BioGRID) [PMID 29911972]; H2AC21 (BioGRID) [PMID 29911972].
ARMC8 interacts with HACD3 (BioGRID) [PMID 29911972]; HAPLN3 (IntAct/BioGRID) [PMID 28514442]; HBP1 (BioGRID) [PMID 29911972, 33961781]; HECTD1 (BioGRID) [PMID 33711283]; HGS (BioGRID) [PMID 20224683]; HLA-DPB1 (IntAct/BioGRID) [PMID 26186194, 28514442, 33961781]; HNF4A (BIND) [PMID 14988562]; HNRNPH1 (BioGRID) [PMID 35271311]; HSPBP1 (BioGRID) [PMID 29911972]; HTRA2 (IntAct/BioGRID) [PMID 27173435, 29911972, 31617661, 33961781]; ICMT (BioGRID) [PMID 29911972]; IKZF1 (IntAct/BioGRID) [PMID 28514442]; IKZF3 (BioGRID) [PMID 26186194]; IMMP2L (IntAct/BioGRID) [PMID 31617661]; INSL6 (IntAct/BioGRID) [PMID 28514442, 33961781]; INSYN1 (BioGRID) [PMID 33961781]; JPH4 (IntAct/BioGRID) [PMID 28514442, 33961781]; KCTD6 (BioGRID) [PMID 33961781]; KPNA4 (BioGRID) [PMID 29911972]; KPNA6 (BioGRID) [PMID 29911972]; KRT18 (BioGRID) [PMID 29911972]; KRT80 (BioGRID) [PMID 29911972]; LAD1 (BioGRID) [PMID 33961781]; LAP3 (BioGRID) [PMID 29911972]; LCA5 (IntAct/BioGRID) [PMID 28514442, 33961781].
ARMC8 interacts with LDHB (BioGRID) [PMID 29911972]; LECT2 (BioGRID) [PMID 33961781]; LILRB4 (IntAct/BioGRID) [PMID 28514442, 33961781]; LONP1 (BioGRID) [PMID 29911972]; LSMEM2 (BioGRID) [PMID 33961781]; LY6H (BioGRID) [PMID 33961781]; LYPD1 (BioGRID) [PMID 33961781]; MAEA (IntAct/BioGRID) [PMID 27173435, 29911972, 33961781, 34647674]; MAPT (IntAct) [PMID 32812023]; MAT2A (BioGRID) [PMID 29911972]; MKLN1 (IntAct/BioGRID) [PMID 27173435, 29911972, 33961781]; MMP13 (BioGRID) [PMID 33961781]; MMP7 (IntAct/BioGRID) [PMID 26186194, 28514442, 33961781]; MON2 (BioGRID) [PMID 29911972]; MPP2 (IntAct/BioGRID) [PMID 28514442, 33961781]; MRM2 (BioGRID) [PMID 33961781]; MRPL17 (BioGRID) [PMID 33961781]; MRPL18 (BioGRID) [PMID 29911972, 33961781]; MRPL38 (IntAct/BioGRID) [PMID 28514442, 33961781]; MRPL39 (IntAct/BioGRID) [PMID 26186194, 28514442, 33961781]; MRPL4 (IntAct/BioGRID) [PMID 26186194, 28514442, 33961781]; MRPS10 (BioGRID) [PMID 29911972]; MRPS2 (BioGRID) [PMID 29911972, 33961781]; MRPS23 (BioGRID) [PMID 29911972, 33961781]; MRPS24 (IntAct/BioGRID) [PMID 28514442, 33961781].
ARMC8 interacts with MRPS30 (BioGRID) [PMID 26186194]; MRPS31 (BioGRID) [PMID 29911972]; MRPS35 (BioGRID) [PMID 29911972]; MRPS9 (BioGRID) [PMID 29911972]; MSI2 (BioGRID) [PMID 29911972]; MTG2 (BioGRID) [PMID 33961781]; NATD1 (BioGRID) [PMID 33961781]; NCKAP5 (BioGRID) [PMID 33961781]; NCKIPSD (IntAct/BioGRID) [PMID 28514442]; NDUFAF4 (BioGRID) [PMID 29911972]; NDUFS2 (BioGRID) [PMID 29911972]; NDUFS3 (BioGRID) [PMID 29911972]; NDUFS6 (IntAct/BioGRID) [PMID 28514442, 33961781]; NEIL1 (BioGRID) [PMID 33961781]; NFATC1 (IntAct/BioGRID) [PMID 28514442, 33961781]; NKAP (IntAct/BioGRID) [PMID 28514442]; NMB (BioGRID) [PMID 33961781]; NOLC1 (BioGRID) [PMID 29911972]; NONO (BioGRID) [PMID 29911972]; NOTCH1 (IntAct/BioGRID) [PMID 23022380]; NUDC (BioGRID) [PMID 29911972]; OSBPL3 (BioGRID) [PMID 33961781]; PAFAH1B1 (BioGRID) [PMID 29911972]; PDHB (BioGRID) [PMID 26186194]; PGRMC2 (BioGRID) [PMID 29911972].
ARMC8 interacts with PIGT (IntAct/BioGRID) [PMID 28514442, 33961781]; PKM (BioGRID) [PMID 34383978]; PKP1 (IntAct/BioGRID) [PMID 30482882]; PKP2 (IntAct/BioGRID) [PMID 29911972, 30482882]; PKP3 (IntAct/BioGRID) [PMID 30482882]; PKP4 (IntAct/BioGRID) [PMID 30482882, 33961781]; PLEKHA6 (BioGRID) [PMID 33961781]; PPIA (BioGRID) [PMID 29911972]; PPIG (BioGRID) [PMID 29911972]; PPP1CB (BioGRID) [PMID 29911972]; PPT1 (BioGRID) [PMID 29911972]; PRDX2 (BioGRID) [PMID 29911972]; PRG2 (IntAct/BioGRID) [PMID 26186194, 28514442, 33961781]; PRG3 (IntAct/BioGRID) [PMID 28514442, 33961781]; PRICKLE3 (IntAct/BioGRID) [PMID 28514442, 33961781]; PRKCZ (BioGRID) [PMID 33961781]; PRKN (BioGRID) [PMID 35256949]; PRMT1 (BioGRID) [PMID 34728620]; PRPS1 (BioGRID) [PMID 29911972]; PTCD3 (BioGRID) [PMID 29911972]; PTPN14 (BioGRID) [PMID 27432908]; PTPN21 (BioGRID) [PMID 27432908, 28675297]; PTX3 (BioGRID) [PMID 33961781]; RAB8A (IntAct/BioGRID) [PMID 27173435]; RAE1 (BioGRID) [PMID 19615732].
ARMC8 interacts with RALY (BioGRID) [PMID 29911972]; RANBP10 (IntAct/BioGRID) [PMID 27173435, 29911972, 33961781, 35271311]; RANBP9 (IntAct/BioGRID) [PMID 27173435, 29911972, 31285494, 33961781, 34383978, 34647674 and 2 more]; RECQL4 (BioGRID) [PMID 29229926]; RICTOR (BioGRID) [PMID 33961781]; RMND5A (IntAct/BioGRID) [PMID 26186194, 27173435, 28514442, 29911972, 33961781, 34647674]; RMND5B (IntAct/BioGRID) [PMID 27173435, 29911972, 33961781]; RNPS1 (IntAct) [PMID 17353931]; RRBP1 (BioGRID) [PMID 29911972]; RRP1B (BioGRID) [PMID 29911972]; SFRP2 (IntAct/BioGRID) [PMID 26186194, 28514442, 33961781]; SKI (BioGRID) [PMID 33961781]; SLC35C1 (BioGRID) [PMID 29911972]; SLC3A2 (BioGRID) [PMID 29911972]; SLCO1A2 (BioGRID) [PMID 28514442, 33961781]; SLURP1 (BioGRID) [PMID 33961781]; SOX2 (IntAct/BioGRID) [PMID 23667531]; SPINK7 (IntAct/BioGRID) [PMID 28514442, 33961781]; SPNS1 (BioGRID) [PMID 29911972]; SPON1 (BioGRID) [PMID 33961781]; STAU1 (BioGRID) [PMID 30948266]; STT3A (BioGRID) [PMID 29911972]; STX6 (IntAct/BioGRID) [PMID 32296183]; STYXL1 (BioGRID) [PMID 33961781]; TCEAL9 (BioGRID) [PMID 29911972, 33961781].
ARMC8 interacts with TCF12 (IntAct/BioGRID) [PMID 25416956]; TCF4 (IntAct/BioGRID) [PMID 25609649]; TIGD5 (IntAct/BioGRID) [PMID 28514442, 33961781]; TLE1 (BioGRID) [PMID 33961781]; TLE3 (BioGRID) [PMID 29911972]; TLE4 (IntAct/BioGRID) [PMID 28514442, 33961781]; TMEM43 (BioGRID) [PMID 29911972]; TNNT1 (IntAct/BioGRID) [PMID 21900206, 33961781]; TNNT3 (BioGRID) [PMID 33961781]; TRIM14 (BioGRID) [PMID 29053956]; TRIM28 (BioGRID) [PMID 32068487]; TRIM67 (BioGRID) [PMID 36215168]; TUFM (BioGRID) [PMID 29911972]; UBE2H (IntAct/BioGRID) [PMID 27173435, 29911972]; UCK2 (BioGRID) [PMID 29911972]; USP25 (IntAct) [PMID 35914814]; VIRMA (BioGRID) [PMID 29507755]; VWA8 (BioGRID) [PMID 29911972, 33961781]; WDR26 (IntAct/BioGRID) [PMID 27173435, 29911972, 33961781, 34647674]; WNT10A (BioGRID) [PMID 33961781]; WWC1 (BioGRID) [PMID 28720576]; XPOT (BioGRID) [PMID 29911972]; YLPM1 (BioGRID) [PMID 33961781]; YPEL5 (IntAct/BioGRID) [PMID 26496610, 27173435, 29911972, 33961781]; ZC3HAV1 (BioGRID) [PMID 29911972].
ARMC8 interacts with ZCCHC2 (BioGRID) [PMID 29911972, 33961781]; ZMYND12 (IntAct/BioGRID) [PMID 32296183]; ZMYND19 (IntAct/BioGRID) [PMID 27173435, 29911972, 33961781].
ARMC8 is in a complex with GID4 (IntAct) [PMID 14681455, 33905682, 35682545]; GID8 (IntAct) [PMID 14681455, 33905682, 35682545]; MAEA (IntAct/CORUM) [PMID 14681455, 17467196, 33905682, 35682545]; MKLN1 (IntAct/CORUM) [PMID 14681455, 17467196, 33905682, 35682545]; RANBP10 (IntAct) [PMID 14681455, 33905682, 35682545]; RANBP9 (IntAct/CORUM) [PMID 14681455, 17467196, 33905682, 35682545]; RMND5A (IntAct/CORUM) [PMID 14681455, 17467196, 33905682, 35682545]; RMND5B (IntAct) [PMID 14681455, 33905682, 35682545]; WDR26 (IntAct) [PMID 14681455, 33905682, 35682545]; YPEL5 (IntAct) [PMID 14681455, 33905682, 35682545].